Organism: Rattus norvegicus
Source: Gene Ontology annotations
Aspect: biological process
Evidence codes: IBA biological aspect of ancestor; IDA direct assay; IEA electronic annotation; ISO sequence orthology

Genes annotated directly (11):
- Wnt7b (Wnt family member 7B): involved in, ISO
- Fzd6 (frizzled class receptor 6): acts upstream of or within, ISO | involved in, IEA
- Fzd3 (frizzled class receptor 3): involved in, IEA; ISO
- Dvl3 (dishevelled segment polarity protein 3): acts upstream of or within, ISO | involved in, ISO
- Wnt7a (Wnt family member 7A): involved in, IEA; ISO
- Vangl2: acts upstream of or within, ISO | involved in, IBA; ISO
- Celsr3 (cadherin, EGF LAG seven-pass G-type receptor 3): involved in, ISO
- Dvl2 (dishevelled segment polarity protein 2): acts upstream of or within, ISO | involved in, IEA; ISO
- Dvl1 (dishevelled segment polarity protein 1): acts upstream of or within, ISO | involved in, IEA; ISO
- Prickle1: involved in, ISO
- Wnt5a (Wnt family member 5A): acts upstream of or within, IDA PMID:15537637; ISO | involved in, ISO

Genes annotated directly: acts upstream of or within, ISO (7):
Cthrc1, Wnt9b, Sfrp1, Med12, Rac1, Ccdc88c, Ror2

GO term: Wnt signaling pathway, planar cell polarity pathway
A type of non-canonical Wnt signaling pathway in which Wnt binding to its receptor on the surface of a target cell results in the activation small G proteins such as Rho, Rac, and Cdc42 which, in turn activate effectors, including C-Jun N-terminal kinase (JNK) and Rho kinase (Rok). The signaling ends with change in the transcription of target genes and/or reorganisation of the cytoskeleton.
Identifier: GO:0060071
Synonyms: PCP pathway; planar cell polarity pathway; Wnt receptor signaling pathway, planar cell polarity pathway; Wnt receptor signalling pathway, planar cell polarity pathway; Wnt-activated signaling pathway, planar cell polarity pathway
Parent terms: is a non-canonical Wnt signaling pathway
